GO term: negative regulation of ERAD pathway
Species: Rattus norvegicus
Database: Gene Ontology annotations
Description: Any process that stops, prevents or reduces the frequency, rate or extent of ERAD pathway.
Identifier: GO:1904293
Synonyms: down regulation of endoplasmic reticulum-associated degradation; down regulation of ERAD pathway; down-regulation of endoplasmic reticulum-associated degradation; down-regulation of ERAD pathway; downregulation of endoplasmic reticulum-associated degradation; downregulation of ERAD pathway
Parent terms: is a negative regulation of proteasomal protein catabolic process; is a negative regulation of response to endoplasmic reticulum stress; is a regulation of ERAD pathway
Regulates: negatively regulates ERAD pathway
Aspect: biological process
Evidence codes: IBA biological aspect of ancestor; IDA direct assay; IEA electronic annotation; ISO sequence orthology; ISS sequence or structural similarity

Genes annotated directly (7):
- Aqp11 (aquaporin 11): involved in, ISS; ISO
- Sgta (small glutamine rich tetratricopeptide repeat co-chaperone alpha): involved in, ISS; ISO
- Svip (small VCP interacting protein): involved in, IDA PMID:17000876; IBA; ISO
- Ubxn1 (UBX domain protein 1): involved in, ISO
- Ubxn2a (UBX domain protein 2A): involved in, ISS; IBA; ISO
- Usp14 (ubiquitin specific peptidase 14): involved in, ISO
- Usp25 (ubiquitin specific peptidase 25): involved in, IEA; ISO
